Organism: Homo sapiens
Source: Rat Genome Database disease ontology annotations
Evidence codes: IAGP association of genotype and phenotype

Genes annotated directly (1):
- CNPY3 (canopy FGF signaling regulator 3): IAGP from OMIM

Disease: developmental and epileptic encephalopathy 60
A developmental and epileptic encephalopathy characterized by onset of infantile spasms, seizures, or myoclonus in the first months of life, hypsarrhythmia on EEG, and severe global developmental delay that has material basis in homozygous or compound heterozygous mutation in the CNPY3 gene on chromosome 6p.
Identifier: DOID:0080432
Synonyms: DEE60; early infantile epileptic encephalopathy 60; EIEE60
Parent terms: is a early infantile epileptic encephalopathy; is a autosomal recessive disease; is a developmental and epileptic encephalopathy
